Organism: Rattus norvegicus
Source: Gene Ontology annotations
Aspect: molecular function
Evidence codes: ISO sequence orthology

Genes annotated directly (1):
- Slc13a3 (solute carrier family 13 member 3): enables, ISO

GO term: high-affinity sodium:dicarboxylate symporter activity
Enables the transfer of a solute or solutes from one side of a membrane to the other according to the reaction: dicarboxylate(out) + Na+(out) = dicarboxylate(in) + Na+(in). In high-affinity transport the transporter is able to bind the solute even if it is only present at very low concentrations.
Identifier: GO:0015362
Synonyms: high affinity sodium:dicarboxylate symporter activity
Parent terms: is a sodium:dicarboxylate symporter activity
